Gene set: abdomen
Species: Homo sapiens
Database: Harmonizome dataset TISSUES Experimental Tissue Protein Expression Evidence Scores
Description: 1: The part of the body between the thorax and the pelvis; also: the cavity of this part of the trunk containing the chief viscera. 2: The posterior section of the body behind the thorax in an arthropod. (BRENDA Tissue and Enzyme Source Ontology, BTO_0000020)
Set type: tissue
Association: protein-tissue associations by integrating evidence from experimental studies
Measurement: association by data aggregation

Genes (204):
HSP90AB1, ACTB, EEF1A1, RFPL4A, RPL10, RPL4, JUN, HSPA8, PCK1, ANXA8L1, EEF1G, HSP90AA1, ANXA2, UBC, PKM, GADD45B, WNT7B, TMSB4X, GRN, TUBA1B, RPL23A, SEC61A1, LLGL1, ENO1, TUBB,
B2M, RPS2, RACK1, LDHA, FTH1, GAPDH, KRT18, MIR1244-1, RPL17, QSOX1, KPNA2, IARS1, HSPB1, KARS1, NHERF2, CCT3, RPL13, FAM182B, CD44, ACTG1, SLC3A2, ATF4, PRMT5, SLC25A3, RBMX,
HMGA1, RPL13A, ESRRA, RPLP1, RPS3A, CFL1, SURF4, GSTP1, ARF1, EIF3L, ANXA1, NXF1, PARK7, CLDN4, TLE1, EIF4A1, ALDOA, MUC5B, UBB, SLC25A39, HSPD1, MELTF, TPT1, PPIA, PACSIN2,
SH3GLB2, TEDC1, RPS20, FTL, RPS4X, TUBA1C, PLOD3, RPS6, RPS3, CALM2, RPL9, RPS8, RPSA, PPP1R16A, PGK1, PHGDH, RPL10A, STIP1, ATP5F1A, LMNA, RPL3, KRT8, RPL5, PCK2, RPL8,
DDIT4, OAZ1, GMPR, MRPL41, ARHGDIA, MED20, RPL27, APLP2, ARPC1A, MCM7, TM4SF1, SQSTM1, FCGBP, OR10A5, YARS1, COPE, NFKBIA, CYP2S1, TAF8, RPL11, ID1, GSN, PPP2R1A, PGC, NDUFV1,
ARMC7, RPS7, TUFM, PUF60, SLC25A5, SLC25A6, MICAL3, RPS14, PABPC1, HSPA9, C1QL3, PHB2, GGA1, CHCHD6, STRAP, YWHAE, TP53I11, RPS24, TMBIM6, HNRNPF, GARS1, YBX1, RPL6, MAT2A, CTNNA1,
PNP, CLIC1, RPL7A, HNRNPA1, FBN1, RPL12, GHITM, XRCC6, ELAC2, HLA-B, EZR, SERF2, LGMN, ACTR3B, WDR13, SSBP4, ALDH3A1, ANAPC5, NCOA1, MBOAT7, UNC93B1, ATP5F1B, MID1IP1, EIF1, S100A4,
S100A6, PLK1, PLK2, NQO1, EIF4G1, GPI, BSG, RBM6, LSR, CCT7, ASPH, RAC1, P4HB, NET1, KRT19, AGR2, NOP56, SHMT2, NONO, EIF3D, CIB1, AGPAT2, HMGB1, TBL3, PRDX1,
MAFK, SNRNP70, IDH3B, AKR1C1
